Organism: Dictyostelium discoideum
Source: Gene Ontology annotations
Aspect: molecular function
Evidence codes: IEA electronic annotation

Genes annotated directly (2):
- DDB_G0278993 (hypothetical protein): enables, IEA
- pcbd: enables, IEA

GO term: 4-alpha-hydroxytetrahydrobiopterin dehydratase activity
Catalysis of the reaction: (6R)-6-(L-erythro-1,2-dihydroxypropyl)-5,6,7,8-tetrahydro-4a-hydroxypterin = (6R)-6-(L-erythro-1,2-dihydroxypropyl)-7,8-dihydro-6H-pterin + H2O.
Identifier: GO:0008124
Synonyms: 4a-hydroxytetrahydrobiopterin dehydratase activity; pterin-4-alpha-carbinolamine dehydratase activity; pterin-4a-carbinolamine dehydratase activity
Parent terms: is a hydro-lyase activity
